Organism: Mus musculus
Source: miEAA, GO Annotations indirect mature

microRNAs (1):
- mmu-miR-471-5p

microRNA set: dichotomous subdivision of terminal units involved in ureteric bud branching (GO:0060678)
